Organism: Macaca mulatta
Source: Gene Ontology annotations
Aspect: molecular function
Evidence codes: IEA electronic annotation

Genes annotated directly (1):
- PPP1CA (protein phosphatase 1 catalytic subunit alpha): enables, IEA

GO term: RNA polymerase II CTD heptapeptide repeat S5 phosphatase activity
Catalysis of the reaction: RNA polymerase II large subunit CTD heptapeptide repeat--phospho-L-serine (consensus YSPTSPS)(position 5) + H2O = RNA polymerase II large subunit + phosphate.
Identifier: GO:0180007
Synonyms: RNA polymerase II C-terminal domain S5 phosphatase activity
Parent terms: is a RNA polymerase II CTD heptapeptide repeat phosphatase activity
